Phenotype: Abnormal skeletal morphology
Species: Homo sapiens
Database: Human Phenotype Ontology gene annotations
Description: An abnormality of the form, structure, or size of the skeletal system.
Identifier: HP:0011842
Synonyms: Abnormality of skeletal morphology; Abnormally shaped skeletal
Parent terms: is a Abnormality of the skeletal system
Child terms with annotated genes: Dysostosis multiplex (22); Abnormal joint morphology (1324); Skeletal dysplasia (188); Abnormal cartilage morphology (49); Abnormal bone structure (862); Aplasia/hypoplasia involving the skeleton (1289); Abnormal axial skeleton morphology (2849); Neoplasm of the skeletal system (108); Abnormal nasal skeleton morphology (14); Abnormal appendicular skeleton morphology (1980); Bone fracture (26); Abnormal growth plate morphology (3); Abnormal fetal skeletal morphology (13); Hyperplastic callus formation (5); Abnormal periosteum morphology (9); Narrowing of medullary canal (2); Abnormal tendon morphology (936); Hyperostosis (56); Abnormal hyoid bone morphology (1)
Further genes annotated only to more specific terms: 3298

Genes with this phenotype in their diseases (27):
- ACTA1 (actin alpha 1, skeletal muscle): Rigid spine syndrome (ORPHA:97244, very frequent); Congenital fiber-type disproportion myopathy (ORPHA:2020, frequent)
- AFF4 (ALF transcription elongation factor 4): Cognitive impairment-coarse facies-heart defects-obesity-pulmonary involvement-short stature-skeletal dysplasia syndrome (ORPHA:444077, very frequent)
- AGGF1 (angiogenic factor with G-patch and FHA domains 1): Capillary-lymphatic-venous malformation with segmental distribution (ORPHA:90308, very frequent)
- AHSG (alpha 2-HS glycoprotein): Alopecia-intellectual disability syndrome (ORPHA:2850, frequent)
- ALG11 (ALG11 alpha-1,2-mannosyltransferase): ALG11-CDG (ORPHA:280071, occasional)
- ANKRD11 (ankyrin repeat domain 11): KBG syndrome (ORPHA:2332, frequent)
- ASAH1 (N-acylsphingosine amidohydrolase 1): Farber disease (ORPHA:333, frequent)
- CHRNG (cholinergic receptor nicotinic gamma subunit): Autosomal recessive multiple pterygium syndrome (ORPHA:2990, frequent)
- HACD1 (3-hydroxyacyl-CoA dehydratase 1): Congenital fiber-type disproportion myopathy (ORPHA:2020, frequent)
- HBB (hemoglobin subunit beta): Unstable beta globin chain variant disease (ORPHA:231226, occasional); Beta-thalassemia major (ORPHA:231214, frequent)
- ITGA7 (integrin subunit alpha 7): Congenital fiber-type disproportion myopathy (ORPHA:2020, frequent)
- ITGB6 (integrin subunit beta 6): Alopecia-intellectual disability syndrome (ORPHA:2850, frequent)
- LSS (lanosterol synthase): Alopecia-intellectual disability syndrome (ORPHA:2850, frequent)
- MAN2B1 (mannosidase alpha class 2B member 1): Alpha-mannosidosis, infantile form (ORPHA:309282, very frequent)
- MAP3K20 (mitogen-activated protein kinase kinase kinase 20): Congenital fiber-type disproportion myopathy (ORPHA:2020, frequent)
- MYH3 (myosin heavy chain 3): Autosomal recessive multiple pterygium syndrome (ORPHA:2990, frequent)
- MYL2 (myosin light chain 2): Congenital fiber-type disproportion myopathy (ORPHA:2020, frequent)
- PIGT (phosphatidylinositol glycan anchor biosynthesis class T): Intellectual disability-seizures-hypophosphatasia-ophthalmic-skeletal anomalies syndrome (ORPHA:369837, very frequent)
- PIK3CA (phosphatidylinositol-4,5-bisphosphate 3-kinase catalytic subunit alpha): Capillary-lymphatic-venous malformation with segmental distribution (ORPHA:90308, very frequent)
- PMM2 (phosphomannomutase 2): PMM2-CDG (ORPHA:79318, occasional)
- PUF60 (poly(U) binding splicing factor 60): Intellectual disability-cardiac anomalies-short stature-joint laxity syndrome (ORPHA:508498, frequent)
- SELENON (selenoprotein N): Rigid spine syndrome (ORPHA:97244, very frequent); Congenital fiber-type disproportion myopathy (ORPHA:2020, frequent)
- SNX14 (sorting nexin 14): Intellectual disability-coarse face-macrocephaly-cerebellar hypotrophy syndrome (ORPHA:397709, frequent)
- TPM2 (tropomyosin 2): Congenital fiber-type disproportion myopathy (ORPHA:2020, frequent)
- TPM3 (tropomyosin 3): Congenital fiber-type disproportion myopathy (ORPHA:2020, frequent)
- VCP (valosin containing protein): Spastic paraplegia-Paget disease of bone syndrome (ORPHA:329475, very frequent)
- WDR26 (WD repeat domain 26): Intellectual disability-seizures-abnormal gait-facial dysmorphism syndrome (ORPHA:513456, occasional)

Genes in whose patients this phenotype was looked for and not seen (2):
- FBN2 : macular degeneration, early-onset (OMIM:616118, 0/4)
- SOX9 : 46,XX sex reversal 2 (OMIM:278850, 0/2)
